Organism: Mus musculus
Source: MSigDB 2026.2.Mm, Mammalian Phenotype Ontology

Members (18):
Ank2 C3 Chrnb2 Ecrg4 Folh1 Fyn Gpr88 Lpar5 Lrfn2 Mapt Nlgn3 Nlrp6 Pde4b Pdxp Septin14 Slc9a5 Ubr1 Wfs1

Gene set: MP_ENHANCED_LEARNING
enhanced ability to aquire lasting change in behavior that is the result of experience
Exact source: MP:0012314
